Organism: Homo sapiens
Source: KEA3, PhosphoSitePlus 2021 library
Content: substrates from PhosphoSitePlus

Substrates (6):
- ATG4B (autophagy related 4B cysteine peptidase)
- EZR (ezrin)
- PPP1R14C (protein phosphatase 1 regulatory inhibitor subunit 14C)
- PDCD10 (programmed cell death 10)
- YAP1 (Yes1 associated transcriptional regulator)
- ASAP3 (ArfGAP with SH3 domain, ankyrin repeat and PH domain 3)

Kinase: STK26 (serine/threonine kinase 26)
